Relations of Homo sapiens SIRPA in curated interaction databases, through Pathway Commons

SIRPA interacts with ACTN1 (BioGRID) [PMID 19299420]; AKT1 (BioGRID) [PMID 19299420]; ARF4 (BioGRID) [PMID 19299420]; ARHGEF6 (BioGRID) [PMID 19299420]; CALR (BioGRID) [PMID 19299420]; CAPZB (BioGRID) [PMID 19299420]; CCDC57 (BioGRID) [PMID 25416956, 32296183]; CCT6A (BioGRID) [PMID 19299420]; CD47 (IntAct/BioGRID/HPRD) [PMID 9872987, 17070842, 33961781]; CD81 (BioGRID) [PMID 19299420]; CDH1 (BioGRID) [PMID 25468996]; CDK16 (BioGRID) [PMID 19299420]; CLEC4A (BioGRID) [PMID 33961781]; COL6A2 (BioGRID) [PMID 19299420]; DDX10 (BioGRID) [PMID 19299420]; DDX39A (BioGRID) [PMID 32393512]; DDX6 (BioGRID) [PMID 19299420]; DYNLT1 (BioGRID) [PMID 32296183]; EIF5B (BioGRID) [PMID 19299420]; ELOA (BioGRID) [PMID 19299420]; ERGIC2 (BioGRID) [PMID 33961781]; FAM114A2 (BioGRID) [PMID 33961781]; FLNA (BioGRID) [PMID 19299420]; FTH1 (BioGRID) [PMID 19299420]; FUBP1 (BioGRID) [PMID 19299420].
SIRPA interacts with GNL1 (BioGRID) [PMID 19299420]; GRB2 (IntAct/BioGRID) [PMID 21706016]; HRAS (IntAct/BioGRID) [PMID 30194290]; HSF2BP (BioGRID) [PMID 32296183]; HSP90AB1 (BioGRID) [PMID 19299420]; HSP90B1 (BioGRID) [PMID 19299420]; HSPA1A (BioGRID) [PMID 19299420]; HSPA1B (BioGRID) [PMID 19299420]; HSPA4 (BioGRID) [PMID 19299420]; HSPA5 (BioGRID) [PMID 19299420]; HSPA7 (BioGRID) [PMID 19299420]; HSPA8 (BioGRID) [PMID 19299420]; HSPA9 (BioGRID) [PMID 19299420]; HTT (IntAct) [PMID 17500595]; IGF1R (BioGRID) [PMID 21799000]; IL1RAP (HPRD) [PMID 12483539]; ILK (BioGRID) [PMID 19299420]; INPP5D (IntAct) [PMID 24642916]; JAK2 (BioGRID/HPRD) [PMID 10842184, 20826546]; KRAS (IntAct/BioGRID) [PMID 30194290, 30639242, 34079125]; KRT10 (BioGRID) [PMID 19299420]; KRT15 (BioGRID) [PMID 25416956]; KRT2 (BioGRID) [PMID 19299420]; KRT31 (BioGRID) [PMID 25416956, 32296183]; KRT34 (BioGRID) [PMID 32296183].
SIRPA interacts with KRT40 (BioGRID) [PMID 25416956]; KTN1 (BioGRID) [PMID 19299420]; MATK (BioGRID) [PMID 17999719, 19299420, 21799000]; MT-ND1 (BioGRID) [PMID 19299420]; MX1 (BioGRID) [PMID 19299420]; NEK1 (BioGRID) [PMID 19299420]; NEXN (BioGRID) [PMID 19299420]; NOL3 (IntAct/BioGRID/HPRD) [PMID 16189514, 32296183]; NOX4 (BioGRID) [PMID 19299420]; NRAS (IntAct/BioGRID) [PMID 30194290]; NUCB1 (BioGRID) [PMID 19299420]; PFN1 (BioGRID) [PMID 19299420]; PHYH (BioGRID) [PMID 19299420]; PPM1B (BioGRID) [PMID 19299420]; PRSS16 (HPRD) [PMID 16189514]; PSMA6 (BioGRID) [PMID 19299420]; PSMC5 (BioGRID) [PMID 19299420]; PTPN11 (IntAct/BioGRID/HPRD) [PMID 8943344, 10962556, 12483539, 15888547, 18450421, 19299420 and 2 more]; PTPN6 (IntAct/BioGRID/HPRD) [PMID 10660565, 10660620]; PTPN7 (BioGRID) [PMID 19299420]; PTPRA (BioGRID) [PMID 19299420]; RHOB (BioGRID) [PMID 34079125]; RNF4 (BioGRID) [PMID 29180619]; RPS8 (BioGRID) [PMID 19299420]; SAFB2 (BioGRID) [PMID 19299420].
SIRPA interacts with SH2D1B (BioGRID) [PMID 33961781]; SHC1 (BioGRID) [PMID 15888547]; SIRPB1 (BioGRID) [PMID 33961781]; SIRPG (IntAct/BioGRID) [PMID 26186194, 28514442, 33961781]; SMG7 (BioGRID) [PMID 19299420]; SOS1 (BioGRID) [PMID 19299420]; STAT1 (BioGRID) [PMID 19299420]; SUPT6H (BioGRID) [PMID 19299420]; TBX3 (BioGRID) [PMID 19299420]; TPT1 (BioGRID) [PMID 19299420]; TRIM2 (IntAct/BioGRID) [PMID 16189514, 25416956, 32296183]; TRIM23 (BioGRID) [PMID 32296183]; TRIM27 (BioGRID) [PMID 25416956]; TRIM67 (BioGRID) [PMID 36215168]; VIM (BioGRID) [PMID 19299420].